Organism: Mus musculus
Source: MSigDB 2026.2.Mm, GO cellular component

Members (23):
- Gper1 (G protein-coupled estrogen receptor 1)
- Shisa6 (shisa family member 6)
- Trpv1 (transient receptor potential cation channel, subfamily V, member 1)
- Itga8 (integrin alpha 8)
- Shisa7 (shisa family member 7)
- Atp2b2 (ATPase, Ca++ transporting, plasma membrane 2)
- Drd1 (dopamine receptor D1)
- Shisa9 (shisa family member 9)
- Clcn2 (chloride channel, voltage-sensitive 2)
- Gria1 (glutamate receptor, ionotropic, AMPA1 (alpha 1))
- Dagla (diacylglycerol lipase, alpha)
- Atp2b1 (ATPase, Ca++ transporting, plasma membrane 1)
- Akap5 (A kinase anchor protein 5)
- Icam5 (intercellular adhesion molecule 5, telencephalin)
- Ddn (dendrin)
- Ppp1r9b (protein phosphatase 1, regulatory subunit 9B)
- Palm (paralemmin)
- Kcnc3 (potassium voltage gated channel, Shaw-related subfamily, member 3)
- Slc9a5 (solute carrier family 9 (sodium/hydrogen exchanger), member 5)
- Tacr3 (tachykinin receptor 3)
- Lrrc4c (leucine rich repeat containing 4C)
- Shisa8 (shisa family member 8)
- Atp6ap2 (ATPase, H+ transporting, lysosomal accessory protein 2)

Gene list: GOCC_DENDRITIC_SPINE_MEMBRANE
dendritic spine membrane
Exact source: GO:0032591
